# Liver_Nakagawa04_74genes

Organism: Homo sapiens
Source: GeneSigDB
Tissue: Liver
Study organism: Human
Platform: affy_U133A
Source paper: PMID 15326482, Table11

Table 1. Up-regulated genes in CAFs versus fibroblasts from skin (fold change >3  P<0.05)

Genes (50):
- ACTA2 (actin alpha 2, smooth muscle)
- ANK3 (ankyrin 3)
- CCN2 (cellular communication network factor 2)
- CCND2 (cyclin D2)
- CD36 (CD36 molecule (CD36 blood group))
- CD9 (CD9 molecule)
- CDH2 (cadherin 2)
- CDH6 (cadherin 6)
- CDKN2A (cyclin dependent kinase inhibitor 2A)
- COL4A1 (collagen type IV alpha 1 chain)
- COL4A2 (collagen type IV alpha 2 chain)
- CPA4 (carboxypeptidase A4)
- DMD (dystrophin)
- DSG2 (desmoglein 2)
- EFEMP1 (EGF-like fibulin extracellular matrix protein 1)
- F2R (coagulation factor II thrombin receptor)
- FGF1 (fibroblast growth factor 1)
- FOXF1 (forkhead box F1)
- FST (follistatin)
- GATA6 (GATA binding protein 6)
- GCH1 (GTP cyclohydrolase 1)
- GLRX (glutaredoxin)
- GYG2 (glycogenin 2)
- HCLS1 (hematopoietic cell-specific Lyn substrate 1)
- ICAM1 (intercellular adhesion molecule 1)
- IGFBP5 (insulin like growth factor binding protein 5)
- IGFBP7 (insulin like growth factor binding protein 7)
- IL6 (interleukin 6)
- KRT18 (keratin 18)
- MEST (mesoderm specific transcript)
- MYOZ2 (myozenin 2)
- NR2F1 (nuclear receptor subfamily 2 group F member 1)
- PAPSS2 (3'-phosphoadenosine 5'-phosphosulfate synthase 2)
- PDE10A (phosphodiesterase 10A)
- PDGFA (platelet derived growth factor subunit A)
- PLAT (plasminogen activator, tissue type)
- PLOD2 (procollagen-lysine,2-oxoglutarate 5-dioxygenase 2)
- PLSCR4 (phospholipid scramblase 4)
- PTGS2 (prostaglandin-endoperoxide synthase 2)
- PTX3 (pentraxin 3)
- RGS4 (regulator of G protein signaling 4)
- RTN1 (reticulon 1)
- SERPINE1 (serpin family E member 1)
- SLC7A11 (solute carrier family 7 member 11)
- TCF21 (transcription factor 21)
- TFPI (tissue factor pathway inhibitor)
- TGFB2 (transforming growth factor beta 2)
- TNFRSF11B (TNF receptor superfamily member 11b)
- VAMP2 (vesicle associated membrane protein 2)
- VCAM1 (vascular cell adhesion molecule 1)
